Organism: Candidozyma auris
Source: Gene Ontology annotations
Aspect: molecular function
Evidence codes: IEA electronic annotation

Genes annotated directly (1):
- B9J08_004928: enables, IEA

GO term: fructose-6-phosphate binding
Binding to fructose 6-phosphate.
Identifier: GO:0070095
Synonyms: fructose 6-phosphate binding
Parent terms: is a anion binding; is a carbohydrate derivative binding
